Phenotype: decreased susceptibility to experimental autoimmune uveoretinitis
Species: Mus musculus
Database: Mouse Genome Informatics, Mammalian Phenotype annotations of single-gene genotypes
Description: reduced likelihood that an organism will develop disease symptoms similar to human sight-threatening inflammatory eye diseases upon induction by peripheral immunization with one of several uveitogenic retinal proteins (or with peptides derived from them), or by the adoptive transfer of lymphocytes specific to these antigens
Identifier: MP:0004822
Synonyms: decreased susceptibility to EAU; decreased susceptibility to experimental autoimmune uveitis; increased resistance to EAU; increased resistance to experimental autoimmune uveitis; increased resistance to experimental autoimmune uveoretinitis
Parent terms: is a decreased susceptibility to autoimmune disorder

Genes whose perturbation gives this phenotype (4):
- Alox5 (arachidonate 5-lipoxygenase): Alox5<tm1Fun>/Alox5<tm1Fun> PMID:16565390
- Il1r1 (interleukin 1 receptor, type I): Il1r1<tm1Imx>/Il1r1<tm1Imx> PMID:10509653
- Il27ra (interleukin 27 receptor, alpha): Il27ra<tm1Mak>/Il27ra<tm1Mak> PMID:17118967
- Spp1 (secreted phosphoprotein 1): Spp1<tm1Blh>/Spp1<tm1Blh> PMID:17003437
